microRNA set: DLG2
Species: Homo sapiens
Database: miEAA, NPInter mature

microRNAs (22):
hsa-miR-616-3p hsa-miR-4306 hsa-miR-346 hsa-miR-185-3p hsa-miR-655-3p hsa-miR-940 hsa-miR-369-3p hsa-miR-890 hsa-miR-4261 hsa-miR-1252-5p hsa-miR-653-5p hsa-miR-569 hsa-miR-1253 hsa-miR-1290 hsa-miR-593-3p hsa-miR-122-3p hsa-miR-1258 hsa-miR-323b-3p hsa-miR-373-3p hsa-miR-657 hsa-miR-127-3p hsa-miR-888-3p
